GO term: hydrolase activity, acting on acid anhydrides, in phosphorus-containing anhydrides
Species: Xenopus laevis
Database: Gene Ontology annotations
Description: Catalysis of the hydrolysis of any acid anhydride which contains phosphorus.
Identifier: GO:0016818
Parent terms: is a hydrolase activity, acting on acid anhydrides
Child terms with annotated genes: pyrophosphatase activity (690); RNA NAD+-cap (NAD+-forming) hydrolase activity (2)
Aspect: molecular function
Further genes annotated only to more specific terms: 686
Evidence codes: IEA electronic annotation

Genes annotated directly: enables, IEA (10):
nudt19.L, blm.L, dhx29.L, brip1.L, nudt7.L, blm.S, rtel1.L, hltf.L, ddx11.L, ercc2.L
